Disease: Laurin-Sandrow syndrome
Species: Mus musculus
Database: Alliance of Genome Resources disease annotations
Description: A dysostosis characterized by polysyndactyly of hands and/or feet, mirror image duplication of the feet, nasal defects, and loss of identity between fibula and tibia that has material basis in heterozygous inheritance of small (less than 80kb) duplications in a SHH regulatory element located in intron 5 of the LMBR1 gene on chromosome 7q36.3.
Identifier: DOID:0111350
Synonyms: duplication of fibula and ulna with absence of tibia and radius; fibula ulna duplication, tibia radius absence; Laurin-Sandrow syndrome, segmental; LSS; miccor hands and feet with nasal defects; MIP
Parent terms: is a autosomal dominant disease; is a dysostosis; is a syndrome; is a Congenital Foot Deformities; is a Ectromelia; is a Congenital Hand Deformities; is a Multiple Abnormalities
Evidence codes: IEA electronic annotation

Associated genes (1):
- Lmbr1 (limb region 1): implicated via orthology, IEA based on LMBR1 (Hsa)
